1-acylglycerophosphocholine O-acyltransferase activity
Homo sapiens, Harmonizome dataset GO Molecular Function Annotations 2025

Catalysis of the reaction: 1-acyl-sn-glycero-3-phosphocholine + acyl-CoA = phosphatidylcholine + CoA. (Gene Ontology, GO_0047184)

Link: http://amigo.geneontology.org/amigo/term/GO:0047184
Set type: molecular function
Association: gene-molecular function associations from curated gene annotations
Measurement: association by literature curation

Genes (7):
LPCAT1 LPCAT2 LPCAT3 LPCAT4 MBOAT2 PRDX5 TAFAZZIN
